IM95 STOMACH TenPx28
Homo sapiens, Enrichr library CCLE Proteomics 2020

Set type: proteins with high abundance in a cell line or tissue by mass spectrometry
Resource: https://portals.broadinstitute.org/ccle

Genes (972):
A1CF ABHD10 ABHD11 ABHD14A ABHD17C ABHD5 ABI1 ABLIM1 ABLIM2 ACAA1 ACAA2 ACBD3 ACBD5 ACE ACSM3 ACTG1 ACTR5 ACY1 ACY3 ADAP1 ADAT3 ADGRE5 ADIRF AFTPH AGMAT
AGR2 AGR3 AJUBA AK1 AK2 AK3 AKAP1 AKAP8 AKR1B10 AKR1B15 AKR7A3 ALCAM ALDOB ALDOC ALG13 AMACR AMT ANK3 ANTKMT ANXA13 AP1AR AP1M2 APOH APOL6 APOO
AREG ARHGAP32 ARHGAP39 ARHGEF11 ARHGEF37 ARHGEF4 ARHGEF5 ARL15 ASPHD2 ASRGL1 ATF1 ATP1B1 ATP2C2 ATP5F1D ATP5MG ATP5PD ATP5PF ATP6V1F ATP6V1G1 ATXN1L B3GALNT1 BAG4 BAIAP2L1 BANK1 BBC3
BCL7B BCL9 BCL9L BHLHE41 BICRAL BLOC1S3 BLZF1 BOLA1 BOLA3 BORCS6 BORCS8 BPHL BSPRY BTD BUB3 C19orf25 C1orf116 C1orf21 C1orf226 C1orf35 C1QBP C2CD3 C2orf72 C6orf132 C6orf47
C8orf82 C9 CA13 CA2 CALCOCO2 CALM2 CALML3 CALML4 CALR CAMSAP3 CARMIL1 CASK CASP5 CASZ1 CAT CBLL1 CBR1 CBR4 CCDC126 CCDC175 CCDC32 CCDC85C CCDC97 CCND2 CD177
CD33 CD46 CD55 CDC26 CDC42BPG CDH1 CDH17 CDKN1A CDNF CEACAM1 CEBPA CEBPD CES2 CGN CGREF1 CHAC2 CHCHD4 CHCHD7 CHDH CHP1 CIB1 CIBAR1 CKM CKMT1A CKMT2
CLDN3 CLINT1 CLPP CLTA CLTB CMC2 CNKSR1 CNPY2 COA5 COA6 COA7 COBL COL22A1 COQ7 COQ8A COQ9 COX11 COX17 COX19 COX20 COX5A COX5B COX6A1 COX6B1 COX6C
COX7A2 COX7C COXFA4 CPN1 CPOX CPS1 CPSF4 CPSF7 CRACD CRCP CREB1 CRELD2 CRYBG3 CRYL1 CST3 CSTF2 CSTF2T CTBS CTDSP1 CTSC CTSE CTSZ CXCL1 CXCL8 CXorf49
CYB561 CYB5A CYC1 CYCS CYSTM1 DAG1 DAZAP1 DBNDD1 DCAF1 DCAF4 DDA1 DDAH1 DDIT3 DDRGK1 DDT DEAF1 DECR1 DEPDC1 DGCR2 DGCR6L DLX6 DMTN DNAH2 DNAJA3 DNAJA4
DNAJB1 DNASE2 DPH2 DPY30 DSG2 E2F1 EAF1 ECHS1 ECSIT EFNB1 EFNB2 EHHADH ELOVL6 EMC10 EMC8 ENPP4 EPB41L1 EPCAM EPHA1 EPS8 EPS8L1 EPS8L3 EREG ERH ESPL1
ETFA ETNK2 ETV6 EWSR1 FAAP20 FABP1 FABP6 FAHD1 FAM171A1 FAM199X FANCF FANCL FBLIM1 FBP1 FBP2 FBXL15 FBXO6 FDX1 FGD4 FIP1L1 FKBP2 FKBP9 FMO5 FNBP1L FOS
FOXC1 FOXK1 FOXO1 FRK FTH1 FUOM FUS G3BP2 GADD45GIP1 GAGE2A GAGE3 GAGE7 GALNT12 GALNT13 GATA3 GATA6 GATC GATD3 GBA1 GDF15 GFER GINS3 GIPC1 GLRX2 GLRX5
GLS2 GMEB2 GNG5 GNPTG GORASP1 GORASP2 GPA33 GPATCH1 GPATCH3 GPD1 GPHN GPKOW GPS2 GPX2 GRAP2 GRHL2 GRID2IP GRPEL1 GRSF1 GRWD1 GSDMB GSKIP GSTK1 GTF2H5 GTPBP3
HADH HBE1 HCCS HDHD3 HEXB HEXIM2 HGF HGH1 HIBADH HID1 HINT2 HINT3 HMG20A HMGN3 HMOX2 HNF1A HNRNPA2B1 HNRNPA3 HNRNPAB HNRNPF HNRNPH2 HOOK1 HOOK2 HOXB13 HOXB9
HOXC10 HPCAL4 HPD HPDL HPSE HSCB HSD17B2 HSD17B8 HSPA4L HSPA9 HSPB1 HSPE1 HTATIP2 ICA1 IDNK IFI30 IFI35 IFT20 IGFBP1 IGFBP2 IGFBP3 IL10RB IL18 IL2RG IMMP1L
INAVA ING2 ING3 INO80C IPCEF1 IRF2BP1 IRF2BP2 IRF6 ISCA2 ISCU ISY1 ITGA6 JMJD8 JUNB KCTD12 KDF1 KGD4 KHDRBS1 KHDRBS3 KHSRP KIAA1671 KICS2 KIF13B KIF18B KITLG
KLF3 KLF5 KMT2C KNG1 KXD1 LAD1 LAMTOR2 LAMTOR3 LAMTOR5 LARP4 LCOR LDHD LEO1 LGALS2 LGALS3BP LGALS4 LGALSL LIAS LIMA1 LIN37 LIN52 LIN54 LIN7A LIN7C LMTK2
LNX2 LRATD2 LRRC1 LRRC53 LRRFIP2 LSM2 LSR LTBP4 LTF LUM LURAP1L LYRM7 LYSMD3 LYZ MACIR MAFF MAGEB2 MAGEC1 MAGEC2 MAGI1 MALSU1 MAML3 MANF MAP7 MAPK13
MARCKSL1 MARVELD2 MBD2 MBIP MBNL2 MBP MCAT MCCC2 MCEE MCM3AP MCRIP2 MDH2 MEAF6 MECOM MECR MED10 MED11 MED21 MED22 MED25 MED28 MED29 MED30 MED6 MED7
MED8 METAP1 METAP1D MISP MLX MMAB MNT MOCS1 MPST MRGBP MRM1 MRM3 MRPL1 MRPL11 MRPL12 MRPL13 MRPL14 MRPL17 MRPL19 MRPL27 MRPL30 MRPL32 MRPL34 MRPL38 MRPL39
MRPL40 MRPL41 MRPL42 MRPL43 MRPL45 MRPL46 MRPL49 MRPL50 MRPL52 MRPL53 MRPL54 MRPL55 MRPL58 MRPL9 MRPS16 MRPS18C MRPS22 MRPS23 MRPS25 MRPS28 MRPS31 MRPS34 MRPS6 MRRF MSI2
MST1R MSX1 MTARC1 MTFR1 MTG2 MTMR4 MTRFR MTURN MTUS1 MUC13 MUC17 MUC2 MUC5B MVB12A MYCBP MYDGF MYH4 NAA38 NAAA NABP2 NAGPA NAPEPLD NAXE NBL1 NBR1
NCOA2 NCOA4 NCOA5 NCOR1 NCR3LG1 NCSTN NDRG1 NDRG2 NDUFA12 NDUFA2 NDUFA3 NDUFA5 NDUFA7 NDUFA8 NDUFAB1 NDUFAF1 NDUFAF2 NDUFAF3 NDUFAF4 NDUFAF5 NDUFB1 NDUFS3 NDUFS6 NDUFS8 NDUFV2
NDUFV3 NECTIN1 NEDD4L NEIL2 NFRKB NFU1 NFYB NFYC NGRN NHERF1 NHERF2 NHLRC3 NHP2 NHSL1 NHSL3 NKAPD1 NKD2 NOL3 NOL4L NOSTRIN NPNT NSL1 NSRP1 NSUN7 NT5C
NT5C3A NUDT16 NUDT8 NUDT9 NUFIP2 NUP35 NUP37 NUP42 NUP43 NUP50 NUP58 NUP62 NUP98 OCLN OGN OLFM2 OS9 OTUD1 OVCA2 OXSM P4HB PAF1 PAGE1 PAGE2B PALLD
PARD6G PCBD1 PCBD2 PCDH1 PCDHB11 PCDHGB3 PCK2 PCNA PCSK9 PDCD2 PDF PDIA3 PDLIM1 PDSS2 PDZD11 PECAM1 PECR PEX14 PEX7 PFKFB2 PGAP6 PGRMC1 PHB1 PHC3 PHF5A
PHLDA2 PIGW PIP PKP2 PKP3 PLA2G12A PLA2G4A PLBD1 PLCZ1 PLEK2 PLEKHA6 PLEKHA7 PLEKHG3 PLK4 PLLP PLS1 PLXNB1 PM20D2 PMM2 PNPO PODXL POF1B POLR1C POLR1D POLR1F
POLR1G POLR1H POLR2C POLR2D POLR2F POLR2G POLR2I POLR2J POLR3H POLR3K PON2 POP7 PPA2 PPIB PPID PPIE PPIL1 PPP1R13B PPP1R13L PPP1R14C PPP1R15B PPP1R16A PPP1R1B PPP1R9A PPTC7
PRDM10 PRDM16 PRDX3 PRDX4 PRSS57 PRXL2B PSPC1 PTGES3 PTPDC1 PTPRU PTRH1 PURB PWWP2B PYGO2 PYURF QRSL1 RAB11FIP1 RAB11FIP3 RAB25 RAE1 RAMAC RAP1B RASSF7 RBBP4 RBFA
RBM14 RBM17 RBM33 RBM47 RBM7 RC3H1 RCC1 RDH13 RETN RFLNA RIDA RILP RIPK3 RNASET2 RNF128 RNF141 RNF149 RNF167 RNF220 RNF41 ROBO1 RPL12 RPL22L1 RPLP2 RPS12
RPS21 RPS27A RPS28 RREB1 RUSC1 RYR1 S100A14 S100A4 S100A6 S100P SAP18 SAP30 SASS6 SCIN SCO1 SCOC SCP2 SCRIB SDHAF3 SDHAF4 SDHB SEC13 SEC16A SELENOK SEPHS2
SERPINB5 SF1 SF3A1 SF3A2 SF3B4 SF3B5 SFPQ SGF29 SH2D3A SH2D4A SH3RF1 SIAE SIMC1 SIPA1L1 SIPA1L3 SIRPA SIRT6 SLC25A23 SLC27A3 SLC37A1 SLC44A1 SLC44A4 SLIRP SLPI SMIM12
SMPDL3B SNRPA1 SNRPG SNU13 SOD1 SOD3 SOWAHD SOX6 SPHK2 SPINT1 SPPL2A SPR SPRY2 SQSTM1 SRF SRI SSBP1 ST14 STARD4 STBD1 STOML2 STUB1 STX12 SUCLG1 SUCLG2
SULT1C2 SULT1C4 SUMF2 SUOX SUPT3H SUPT4H1 SUSD6 SWSAP1 SYNJ2BP SYNRG SYTL1 SZT2 TACC2 TACSTD2 TAF10 TAF15 TAF9 TASP1 TAX1BP1 TBC1D12 TBC1D8B TBL1X TBL1XR1 TCAF2 TCEA3
TCF20 TECPR2 TENT5A TESC TFDP1 TFPT THAP4 THEM4 THEM6 TIMCC TIMM10 TIMM10B TIMM13 TIMM22 TIMM29 TIMM44 TIMM8A TIMM8B TIMM9 TJAP1 TJP1 TJP2 TJP3 TMEM102 TMEM141
TMEM186 TMLHE TMOD3 TMT1A TNFRSF10A TNIP1 TNRC18 TNXB TOLLIP TOM1L1 TOMM22 TOMM40 TOMM6 TOMM7 TOMM70 TOX4 TPPP TPRG1L TPRN TRANK1 TRIM2 TRIM23 TRIP6 TRRAP TSKU
TSLIG3C TSPAN8 TSSC4 TST TTC12 TTC31 TUFM TXN2 TXNDC12 UBAP2 UBBP4 UBE2G2 UBN1 UBN2 UQCC2 UQCC3 UQCR10 UQCRB UQCRC1 UQCRFS1 UQCRH UQCRQ USF1 USF2 UST
VAPA VAPB VEGFA VGLL4 VIL1 VMA22 VMAC VNN1 VPS37C VSNL1 VWA3B WAC WASHC2A WASHC3 WDR55 WDR74 WDR83 WHAMM WIPF2 WNK2 WNT10A WTAP XPNPEP3 YDJC ZBED3
ZBTB7A ZBTB7B ZC3H14 ZCCHC8 ZDHHC5 ZDHHC8 ZFAND2B ZFP36 ZFP36L2 ZHX3 ZMAT5 ZNF143 ZNF207 ZNF250 ZNF423 ZNF597 ZNF747 ZNF776 ZNF830 ZNRF2 ZUP1 ZZZ3
